Organism: Homo sapiens
Source: Gene Ontology annotations
Aspect: molecular function
Evidence codes: EXP inferred from experiment; IDA direct assay; IEA electronic annotation; IMP mutant phenotype; ISS sequence or structural similarity; TAS traceable author statement

Genes annotated directly (6):
- PRKCA (protein kinase C alpha): enables, EXP PMID:12391145; EXP PMID:17392515; IDA (has input DRD1; part of negative regulation of dopamine receptor signaling pathway) PMID:20969574; IDA (has input KLHL3; part of cellular response to angiotensin) PMID:25313067; 6 more
- PRKCE (protein kinase C epsilon): enables, IDA (has input DRD1; part of negative regulation of dopamine receptor signaling pathway) PMID:20969574
- PRKCZ (protein kinase C zeta): enables, EXP PMID:12391145
- PRKCD (protein kinase C delta): enables, EXP PMID:12391145; IDA (has input DRD1; part of negative regulation of dopamine receptor signaling pathway) PMID:20969574
- PRKCB (protein kinase C beta): enables, EXP PMID:12391145; IDA (has input DRD2; part of negative regulation of dopamine receptor signaling pathway) PMID:15347675; IDA (has input DRD1; part of negative regulation of dopamine receptor signaling pathway) PMID:20969574; IDA (has input KLHL3; part of cellular response to angiotensin) PMID:25313067; 3 more
- PRKCG (protein kinase C gamma): enables, IDA (has input DRD1; part of negative regulation of dopamine receptor signaling pathway) PMID:20969574; IDA (part of phospholipase C-activating G protein-coupled receptor signaling pathway; occurs in Purkinje cell; occurs in postsynaptic cytosol) PMID:23115168; IEA

GO term: calcium,diacylglycerol-dependent serine/threonine kinase activity
Calcium-dependent catalysis of the reaction: ATP + a protein = ADP + a phosphoprotein. This reaction is activated in the presence of diacylglycerol and calcium.
Identifier: GO:0004698
Synonyms: calcium-dependent PKC activity; conventional protein kinase C activity
Parent terms: is a diacylglycerol-dependent serine/threonine kinase activity; is a calcium-dependent protein serine/threonine kinase activity
